# INTS3

Organism: Homo sapiens
Source: miEAA, miRTarBase mature

microRNAs (36):
hsa-miR-5001-5p, hsa-miR-665, hsa-miR-3612, hsa-miR-487a-3p, hsa-miR-4492, hsa-miR-5008-5p, hsa-miR-744-5p, hsa-miR-6069, hsa-miR-185-3p, hsa-miR-4443, hsa-miR-9500, hsa-miR-4430, hsa-miR-485-3p, hsa-miR-6813-5p, hsa-miR-6840-3p, hsa-miR-874-5p, hsa-miR-3135b, hsa-miR-765, hsa-miR-5196-5p, hsa-miR-3202, hsa-miR-412-3p, hsa-miR-4489, hsa-miR-3179, hsa-miR-20a-5p, hsa-miR-3652,
hsa-miR-4779, hsa-miR-762, hsa-miR-4747-5p, hsa-miR-320a-3p, hsa-miR-539-3p, hsa-miR-4498, hsa-miR-6797-5p, hsa-miR-650, hsa-miR-1249-5p, hsa-miR-6085, hsa-miR-544a
